# NONHSAG008401

Organism: Homo sapiens
Source: miEAA, NPInter mature

microRNAs (12):
- hsa-miR-143-3p
- hsa-miR-154-3p
- hsa-miR-346
- hsa-miR-374a-3p
- hsa-miR-374b-3p
- hsa-miR-4770
- hsa-miR-485-3p
- hsa-miR-493-5p
- hsa-miR-539-3p
- hsa-miR-6088
- hsa-miR-758-3p
- hsa-miR-876-5p
